Organism: Candida albicans SC5314
Source: Gene Ontology annotations
Aspect: cellular component
Evidence codes: IBA biological aspect of ancestor

Genes annotated directly (1):
- CAALFM_C400590CA (uncharacterized protein): is active in, IBA

Further genes annotated to more specific terms (4):
CAALFM_C107590CA, CHC1, APM4, CLC1

GO term: clathrin-coated pit
A part of the endomembrane system in the form of an invagination of a membrane upon which a clathrin coat forms, and that can be converted by vesicle budding into a clathrin-coated vesicle. Coated pits form on the plasma membrane, where they are involved in receptor-mediated selective transport of many proteins and other macromolecules across the cell membrane, in the trans-Golgi network, and on some endosomes.
Identifier: GO:0005905
Synonyms: coated pit
Parent terms: is a membrane; part of endomembrane system
Child terms with annotated genes: clathrin coat of coated pit (4)
